# lysosome-related organelle morphology variant WBPhenotype:0002095

Organism: Caenorhabditis elegans
Source: WormEnrichr library RNAi Phenotypes WormBase 2018
Set type: genes associated with a phenotype

Genes (336):
C37C3.2, rpb-2, fat-6, sco-1, lsy-2, fat-7, his-17, eat-3, mig-38, abtm-1, snr-4, vha-8, eif-2Bepsilon, his-4, rpl-22, ntl-2.1, etr-1, cdc-5L, his-66, smu-2, his-51, duox-2, bli-3, snr-6, nstp-2,
F37B12.3, his-67, C05C8.7, sec-20, T23B3.8, mrpl-40, vha-12, vha-6, lin-26, pab-1, his-59, his-31, pigs-1, his-54, alh-6, his-22, R53.4, ran-1, his-6, ifo-1, his-65, his-28, his-68, toe-1, hgrs-1,
his-56, vps-18, mec-12, msp-50, vha-1, let-711, rps-19, hpo-19, C40H5.7, his-53, F21D5.5, apb-3, tsr-1, his-50, snr-2, saps-1, rpt-5, exoc-8, his-1, pod-2, acs-1, srpa-72, rpl-3, msp-33, his-39,
his-14, ins-17, dbr-1, lmd-2, his-21, sca-1, his-57, vha-17, gldi-4, vha-15, atp-2, vha-2, pas-4, pbs-7, ran-4, npp-26, E03H4.8, rpl-18A, syx-5, msp-32, stt-3, pbs-2, R04F11.2, vps-11, his-5,
rpl-11.1, T05H4.4, pbs-5, vps-16, cct-1, vha-5, mdmh-35, hpo-34, rpt-4, rack-1, C32E8.9, best-8, pgp-2, hsp-6, Y17G7B.18, laat-1, ints-1, msp-31, vha-13, vps-28, uba-1, pbs-3, rpn-8, F38A1.8, gop-1,
his-26, ddr-1, rpl-10L, ZK930.7, F36H12.9, del-5, his-20, pars-1, srw-103, mrpl-11, his-61, eif-3.G, nhr-80, pigc-1, mrpl-4, eif-3.F, his-63, try-3, his-73, algn-11, nud-2, apm-3, Y59E9AR.7, inf-1, rps-15A,
syf-1, unc-32, rpn-11, nssp-7, lyst-1, npp-6, his-15, hacl-1, sftb-1, atp-3, his-64, rps-2, arp-11, acp-5, sec-23, rps-15, glf-1, his-3, his-55, dnj-25, ragc-1, dyci-1, rpn-1, hel-1, pbs-4,
his-40, rpl-26, eif-3.I, atp-4, tomm-20, let-607, fasn-1, spl-1, nuo-2, his-2, his-38, rpt-6, vab-10, his-62, ptp-4A2, atp-1, rpl-5, C27A2.12, F52C6.12, W03C9.5, cdgs-1, his-7, rplp-0, rpn-6.1, F10E7.9,
msp-45, rpa-1, atx-2, pas-5, cht-6, T06H11.2, mdt-10, apd-3, vha-20, vps-33.1, vps-41, rpl-35A, srj-19, his-44, hpo-8, glo-4, snr-1, his-49, cmd-1, his-48, ykt-6, rps-3A, Y59E9AR.1, his-45, ist-1,
sec-16A.2, svop-1, vha-9, rpl-19, C46H11.2, bicd-1, prp-18, Y57A10A.27, F25H2.4, F49C12.12, sec-15, tba-4, rmd-3, W09D10.5, his-60, his-33, srxa-6, noah-1, his-11, let-805, vha-10, pas-6, his-30, dhc-1, chc-1,
flh-3, M57.2, vps-34, R13H9.6, mdt-15, his-8, his-9, msp-59, sec-12, his-18, lips-8, Y49E10.21, F54D1.6, aps-1, alh-4, R08D7.7, vps-39, hipr-1, vps-24, cchl-1, vtip-1, kmo-1, aps-3, his-12, his-52,
sars-2, rpl-7, sec-6, syx-18, prp-9, rmd-6, haao-1, lgc-54, tin-44, his-10, msp-152, rps-29, his-27, let-767, spt-16, gspd-1, par-5, his-47, rab-7, tba-1, hpo-11, F17E9.3, mvk-1, snr-5, his-58,
rpt-3, rps-9, F54B11.11, his-32, cyc-2.1, cct-5, rps-10, cap-2, snap-29, haf-4, tba-2, sec-10, gob-1, rpn-3, rpl-11.2, hars-1, rpl-14, sptl-1, cbp-1, dnc-1, nog-1, sec-8, atp-5, W09G3.6, his-13,
his-25, rab-5, F57B9.3, vha-4, snap-1, msp-49, lron-12, M117.3, vps-32.1, vps-15, rps-17
